Compounds and their targets, DrugCentral
Organism: Lactococcus lactis subsp. cremoris

thiamine: Thiamine transporter ThiT (thiT; pKd 9.91; transporter)
